GO term: cellular response to curcumin
Species: Homo sapiens
Database: Gene Ontology annotations
Description: Any process that results in a change in state or activity of a cell (in terms of movement, secretion, enzyme production, gene expression, etc.) as a result of a curcumin stimulus.
Identifier: GO:1904644
Parent terms: is a cellular response to ether; is a cellular response to ketone; is a response to curcumin
Aspect: biological process
Evidence codes: IEA electronic annotation

Genes annotated directly (1):
- LRRK2 (leucine rich repeat kinase 2): involved in, IEA
